GO term: dsRNA transport
Species: Mus musculus
Database: Gene Ontology annotations
Description: The directed movement of dsRNA, double-stranded ribonucleic acid, into, out of or within a cell, or between cells, by means of some agent such as a transporter or pore.
Identifier: GO:0033227
Parent terms: is a RNA transport
Aspect: biological process
Evidence codes: IMP mutant phenotype; ISO sequence orthology

Genes annotated directly (2):
- Rftn2 (raftlin family member 2): acts upstream of or within, IMP PMID:21266579
- Rftn1 (raftlin lipid raft linker 1): acts upstream of or within, ISO PMID:21266579
